HCC4006
Homo sapiens, Harmonizome dataset CCLE Cell Line Gene Expression Profiles

Set type: cell line
Association: gene-cell line associations by differential expression of gene across cell lines
Measurement: gene expression by microarray

High expression (272):
SLCO2A1 SCGB3A1 FBXO3 RLIM LONRF3 GALNT10 QSER1 HS6ST2 TCP11L1 RRN3 EIF3M CD59 LOC100131691 HIPK3 TRAF6 TACR3 IDS LINC00294 MAGT1 CAPRIN1 CD44 GALC CEACAM6 PRRG4 ANXA7
FAM9A UBFD1 FAM199X TRAPPC6B PPP4R3A ZNF41 CSTF3 ATG4A ATP10A NAT10 TMOD3 XIAP FOXR2 KXD1 PGCKA1 CSNK1A1 PSG3 PURB SLC34A2 PTPN21 UPF1 ABTB2 DCTN5 DTX3L PDHX
AP4E1 EHF PCDHAC2 TCEAL8 TRIM44 SAMD4A TFAP2D MCU CCDC6 MAP4K5 SLC1A1 ERN2 COMMD9 ACHE STRN3 ADGRF5 SPOCK2 SPTSSB TMX1 TMC5 CINP ALOX12P2 COPE SLC35A2 PCDHAC1
GNPNAT1 ZPLD1 PSPH YIPF6 RAC1 BCLAF3 NMD3 LIN7C OTUB2 PLGRKT CDC37L1 CYP2B7P CALM1 CDC50A CAT YKT6 RPH3AL FBP1 RALA IFIT5 KLHL26 SCRN1 STOML1 SLC30A6 TRAV36DV7
TRIP11 DNAH5 RIGI ABCA4 EIF4G2 TRMT2B CTR9 SLC1A7 TGFB2 RWDD2B TMEM9B FLJ35816 GGCT PALB2 GOLGA5 IBTK C16orf89 HAS3 CST4 SLC67A1-AS ZC3H14 TNFSF11 STYX LPCAT1 ARF6
EIF2AK2 ZNF75D SLC35F5 PDXDC1 PBDC1 BRCC3 FBXO28 TLR8-AS1 ZNRF2 MFAP3 PARP9 LENG1 DDX24 GPBP1 MMGT1 HSPA6 CHIC1 DPY19L1 PLAAT4 SLC35E1 PCDHA6 IFIT2 SEPTIN7 REPS2 ADCY4
MORF4L2 ZNF718 KDELR2 SCFD1 PIGA FIGNL1 SOCS4 PRPF18 CCT6A PDZD11 PFKFB3 PCDHB15 TMEM41B CPSF2 AVL9 PALMD MTMR1 RBMS2 STX4 TRAFD1 VPS35L TUBA4A DDX49 MERTK CD274
CXCL17 TMC7 NRP1 ARFIP2 ERCC4 SEC61G OCIAD2 EAPP PSMD10 IL13RA1 TMEM87B TNRC6A ECD GMFB NYAP2 MBOAT7 GSKIP UBE2A FAF2 MPZL2 LHCGR LDAF1 DGLUCY SLC16A9 HNRNPA2B1
CSTL1 ZNF283 PIGR KLHL34 TRIP12 LINC00342 ZDHHC21 RNASE1 ZDHHC9 NLRP12 KRCC1 NEK11 SLC25A16 TSPAN13 NAPSA SLC4A11 SYT12 CHM LINC02915 GPD2 TTLL11 ZNF132 DLG3 PI4K2B SPATA7
EARS2 BAZ1A WDR44 SLC60A1 KIF5B MMADHC CPNE4 ERO1A UBR7 IFNB1 MRPL17 HS3ST2 PHAX TAX1BP1 USP27X ARPP19 FSTL4 STEEP1 IFIT1 STK32A DDX56 CLTRN TMC4 BLVRA SLC30A9
AHR ZNF552 HUS1 SYT16 RBAK TTC39B ADAT1 SLC9A7 COG7 RBMX2 PRICKLE3 MX2 DNAH3 ADCY9 PADI1 ZNF75A PCDHGB5 ATG16L1 CST2 TNFSF15 MTM1 VWA5A

Low expression (370):
TJAP1, PHF20, IL13, KDM4B, ST6GALNAC6, HIC2, AGBL5, ASXL1, F10, WDR19, CEP250, ZNF775, B3GAT1-DT, RPS11, SPATA24, DHX35, ARL2, LYRM4, ZSWIM1, CDK5RAP1, COQ8A, BAAT, PLD4, LRRC71, PRM3,
AAR2, ZNF318, TSKS, CRELD1, ZNF154, GBP4, ZNF335, ACTR5, NPAS3, HS6ST3, EHMT2, LOC100128176, PTTG2, ACOT8, LOC100505592, IQSEC3, UQCC1, ZNF445, ZSCAN5A, TOMM34, LNP1, POLR1C, ASTN2, C6orf47, RPS20,
PCIF1, PRMT1, SLC25A34, HMGCLL1, TARBP2, ANGPTL8, JAGN1, CCDC167, ZNF474, IQCC, SNHG6, SPATA2, PCBP2, CCHCR1, H19, LETMD1, C8orf44, NCOA6, CSNK2A2, KIAA0586, LARS2, RTEL1, NYX, AARSD1, BRF2,
SLC35H1, PATE2, LOC100506403, MGAT3, PIGU, TOMM6, BAG6, ZNF358, MRPS18A, RNF8, PLEKHG5, PPP2R5D, GPANK1, PPOX, LOC728743, TEX29, RALY, ROMO1, DCP1A, ACAP1, LSM2, RITA1, AHCY, NISCH, C22orf39,
EIF2S2, AKR7A2, ENTREP2, IMPA1, DYNLRB1, GSS, PEX5, FGD5-AS1, ARRDC1-AS1, SYS1, ABHD16A, SLC26A6, TMEM115, SFMBT1, SNHG32, DAB1, CD79B, MROH8, ZNF214, IL3RA, NEUROG1, NPFF, EEF1E1, TRAF3IP2-AS1, BRK1,
CABP2, AMN, OTOS, KRT13, FCER2, TEX38, MAN2B1, LRRC74A, LOC100132735, TNNT2, LOC440981, AADAC, DPT, TMEM163, JMJD7, SLC16A1, RSKR, SCAP, MGC12916, SVBP, SLC25A26, KIZ, RASL10B, WRNIP1, LOC285847,
TRAV24, CMTR1, NEURL2, CCDC12, SIK3, GLO1, C8orf58, DHX30, SCGB2A2, ACOT13, TAL2, CYP4F8, PHYHIP, HIGD1B, MAN2A2, S1PR4, B4GALT5, KAT2A, ZRANB3, TACR1, APC2, LINC01963, LOC100506289, NFS1, JARID2,
LMBR1L, PTOV1, ALKAL2, PSMG4, XPO5, SLC39A3, NEUROD4, LRP1, CALM3, PDE1A, EDNRB, HIC1, HEPACAM2, TERF1, TRIM31, MRPL2, LOC100506331, GIGYF1, RHBDD3, FGF17, HHIP, ABHD16B, URB1, AP2A1, OGG1,
PITX3, NPY2R, NENF, PAX1, ZNF473, MUC6, PCDHB17P, PSMA8, SCML4, DNTTIP1, EPHB1, EXOSC7, ZFAND3, PELI3, GSC, RPN2, PCBP3, MIIP, SGCA, C14orf39, ZFTA, TDRD3, MAD2L2, CASS4, SBNO1,
BRPF1, SLC35A4, ALAS1, ATP2A2, LINC00320, C11orf87, KLHL10, GLYCTK, RPL14, AKAIN1, FBXO40, UNC80, DXO, ST3GAL3, CCL21, MRPS28, TGS1, ALMS1, LINC00473, GHRLOS, LOC100289098, VEGFB, LOC100506548, TPD52L3, ADGRG3,
TSPAN32, NRIP2, TRPC4AP, PILRA, NEU2, CD69, TM4SF5, MAD2L1BP, HCN1, ERGIC3, AGER, BICRA, ACTL7B, SRF, CD52, SDR39U1, CSE1L, PDRG1, NELFE, HDAC5, ADM5, DLEU1, MMP11, WDFY4, PRLH,
HS3ST6, PRR12, NDUFAF3, DCDC1, LRP2BP, ZNF219, HAO1, GNG8, EXD1, BRINP2, TBKBP1, CDAN1, ANXA13, SIRT5, KDM4A, POLH, MRPS25, RAB29, MAGEB4, AP3M2, MINAR1, RPUSD3, RBP3, CFAP91, ALKBH7,
TIMD4, FARS2, CFAP410, PHPT1, TAF6, ZFAS1, MYOT, PRRC2A, LOC100506351, SLC38A3, RBIS, SYCP3, FBP2, CTNNBL1, GRAP2, NCKIPSD, ELP6, BPIFA3, PEBP1, ZBTB47, PDX1, LOC100287576, CUL7, DDT, TMUB1,
HEY2, GALNTL5, ALDH8A1, ASPDH, E2F3, COQ8B, ALPL, LYG2, TIPE1, SNHG11, CDHR2, MED25, SEC11C, DIMT1, ANKRD24, GFOD2, SNRPC, ENY2, GSG1L, CROCC, OR2J2, PLN, CIITA, IGLV3-25, FBXO9,
MEF2D, UQCRC1, DFFA, A2ML1, SCAND1, MRPL11, JOSD2, TCL6, PIP4P1, SYT5, KLHDC3, MYOD1, EPHA5, GUSBP1, ESR2, DCAF1, FRMD7, EIF2D, IFT52, DES
